# nuclear membrane fusion involved in karyogamy

Organism: Schizosaccharomyces pombe
Source: Gene Ontology annotations
Aspect: biological process
Evidence codes: IEA electronic annotation

The joining of 2 or more lipid bilayer membranes that surround the nucleus during the creation of a single nucleus from multiple nuclei.

Genes annotated directly (1):
- tht1 (nuclear membrane protein Tht1): involved in, IEA

Identifier: GO:0048288
Parent terms: is a nuclear membrane fusion; part of karyogamy
